Organism: Homo sapiens
Source: miEAA, miRPathDB GO Molecular function mature

microRNAs (2):
- hsa-miR-628-3p
- hsa-miR-126-3p

microRNA set: coreceptor activity
